Organism: Homo sapiens
Source: Gene Ontology annotations
Aspect: biological process
Evidence codes: ISS sequence or structural similarity

Genes annotated directly (1):
- DNAJC3 (DnaJ heat shock protein family (Hsp40) member C3): involved in, ISS

GO term: negative regulation of endoplasmic reticulum stress-induced eIF2 alpha phosphorylation
Any process that stops, prevents or reduces the frequency, rate or extent of endoplasmic reticulum stress-induced eiF2alpha phosphorylation.
Identifier: GO:1903912
Synonyms: down regulation of eiF2alpha phosphorylation in response to endoplasmic reticulum stress; down regulation of eiF2alpha phosphorylation in response to ER stress; down regulation of regulation of translation initiation by eiF2alpha phosphorylation in response to endoplasmic reticulum stress; down-regulation of eiF2alpha phosphorylation in response to endoplasmic reticulum stress; down-regulation of eiF2alpha phosphorylation in response to ER stress; down-regulation of regulation of translation initiation by eiF2alpha phosphorylation in response to endoplasmic reticulum stress
Parent terms: is a negative regulation of protein phosphorylation; is a regulation of translational initiation
Regulates: negatively regulates eiF2alpha phosphorylation in response to endoplasmic reticulum stress
